# HP_ABNORMAL_OOCYTE_MORPHOLOGY

Organism: Homo sapiens
Source: MSigDB 2026.2.Hs, Human Phenotype Ontology

Abnormal oocyte morphology. An abnormal structure of the female germ cell (egg cell). []

Members (17):
- NLRP2 (NLR family pyrin domain containing 2)
- TUBB8 (tubulin beta 8 class VIII)
- KPNA7 (karyopherin subunit alpha 7)
- NLRP5 (NLR family pyrin domain containing 5)
- NLRP7 (NLR family pyrin domain containing 7)
- MOS (MOS proto-oncogene, serine/threonine kinase)
- CDC20 (cell division cycle 20)
- ZP2 (zona pellucida glycoprotein 2)
- PATL2 (PAT1 homolog 2)
- WEE2 (WEE2 oocyte meiosis inhibiting kinase)
- ZP1 (zona pellucida glycoprotein 1)
- PADI6 (peptidyl arginine deiminase 6)
- FBXO43 (F-box protein 43)
- CHEK1 (checkpoint kinase 1)
- PANX1 (pannexin 1)
- TLE6 (TLE family member 6, subcortical maternal complex member)
- ZFP36L2 (ZFP36 like 2 zinc finger CCCH-type)

Exact source: HP:0020155
